ascospore-type prospore membrane formation
Schizosaccharomyces pombe, Gene Ontology annotations

The process in which the nascent membrane forms at the meiotic outer plaque and grows until closure occurs and forespores, or prospores, are formed.

Identifier: GO:0032120
Synonyms: forespore membrane biosynthesis; forespore membrane formation; FSM assembly; FSM biosynthesis; FSM formation
Parent terms: is a developmental process involved in reproduction; is a cellular component assembly involved in morphogenesis; is a membrane assembly; is a meiotic cell cycle process; part of ascospore-type prospore assembly
Child terms with annotated genes: spore membrane bending pathway (5)
Aspect: biological process
Evidence codes: EXP inferred from experiment; IEA electronic annotation; IGI genetic interaction; IMP mutant phenotype; ISO sequence orthology

Genes annotated directly (22):
- cam2 (myosin I light chain Cam2): involved in, IMP PMID:17202724
- meu14 (sporulation specific PIL domain protein Meu14): involved in, IMP PMID:12759375
- mug27 (protein kinase Mug27/Slk1): involved in, IMP PMID:18397994
- mug56 (spore wall assembly protein): involved in, IEA; ISO
- npg1 (GTPase regulator): involved in, IMP (happens during meiosis II cell cycle phase) PMID:25146394
- pik3 (phosphatidylinositol 3-kinase Pik3): involved in, IMP PMID:15189449
- psy1 (plasma membrane SNARE Psy1): involved in, IGI with spo3 PMID:11739793; IMP PMID:15189449; IMP PMID:19202289
- sar1 (Arf family GTPase SAR1): involved in, IMP PMID:12631727
- sec2 (guanyl-nucleotide exchange factor Sec2): involved in, IMP (happens during meiosis II cell cycle phase) PMID:27630265
- sec8 (exocyst complex subunit Exo4): involved in, IMP (happens during meiosis II cell cycle phase) PMID:27630265
- sec9 (protein transport protein): involved in, IMP PMID:16272747; IGI with psy1 PMID:19202289
- spo13 (protein Spo13): involved in, IMP PMID:20130084
- spo14 (GDP/GTP exchange factor Spo14): involved in, IMP PMID:12631727; IMP PMID:18550796
- spo20 (phosphatidylinositol/phosphatidylcholine transfer protein Spo20): involved in, IMP PMID:11294895; IMP PMID:15569158
- spo3 (sporulation protein Spo3): involved in, IMP PMID:11739793; IMP PMID:18550796
- spo7 (ArfGEF Spo7): involved in, IMP PMID:21775631
- syb1 (synaptobrevin family receptor): involved in, IGI with sec9 PMID:19202289; IMP PMID:23709180
- vps1301 (lipid transfer protein): involved in, ISO
- vps17 (retromer complex subunit Vps17): involved in, IMP PMID:15189449
- vps5 (retromer complex subunit Vps5): involved in, IMP PMID:15189449
- ypt2 (GTPase Ypt2): involved in, EXP PMID:27630265
- ypt3 (Rab11 family GTPase Ypt3): involved in, IMP PMID:27630265

Further genes annotated to more specific terms (4):
spn2 spn5 spn6 spn7
